cellular response to hypoxia
Bos taurus, Gene Ontology annotations

Any process that results in a change in state or activity of a cell (in terms of movement, secretion, enzyme production, gene expression, etc.) as a result of a stimulus indicating lowered oxygen tension. Hypoxia, defined as a decline in O2 levels below normoxic levels of 20.8 - 20.95%, results in metabolic adaptation at both the cellular and organismal level.

Identifier: GO:0071456
Synonyms: cellular response to hypoxic stress; cellular response to lowered oxygen tension
Parent terms: is a response to hypoxia; is a cellular response to stress; is a cellular response to decreased oxygen levels
Child terms with annotated genes: hypoxia-inducible factor-1alpha signaling pathway (1); intrinsic apoptotic signaling pathway in response to hypoxia (1)
Aspect: biological process
Evidence codes: IBA biological aspect of ancestor; IDA direct assay; IEA electronic annotation; IMP mutant phenotype; ISS sequence or structural similarity

Genes annotated directly (8):
- VEGFA (vascular endothelial growth factor A): acts upstream of or within, IDA PMID:10575000
- HP1BP3 (heterochromatin protein 1 binding protein 3): involved in, ISS; IEA
- AK4 (adenylate kinase 4): acts upstream of, ISS
- EGLN1 (egl-9 family hypoxia inducible factor 1): involved in, IBA
- HIF1A (hypoxia inducible factor 1 subunit alpha): involved in, IEA; ISS; IBA
- FAM162A (family with sequence similarity 162 member A): involved in, ISS; IBA
- HIF3A (hypoxia inducible factor 3 subunit alpha): involved in, IBA
- MAPK1 (mitogen-activated protein kinase 1): involved in, IMP PMID:26942675

Genes annotated directly: involved in, IEA (31):
- TERT (telomerase reverse transcriptase)
- MT3 (metallothionein 3)
- SIRT1 (sirtuin 1)
- GATA6 (GATA binding protein 6)
- SLC8A3 (solute carrier family 8 member A3)
- ANGPT4 (angiopoietin 4)
- NDRG1 (N-myc downstream regulated 1)
- NKX3-1 (NK3 homeobox 1)
- A0AAF6YHR7
- COXFA4L2 (cytochrome c oxidase hypoxia associated subunit FA4L2)
- BBC3 (BCL2 binding component 3)
- NFE2L2 (NFE2 like bZIP transcription factor 2)
- MTOR (mechanistic target of rapamycin kinase)
- NOTCH1 (notch receptor 1)
- PTGS2 (prostaglandin-endoperoxide synthase 2)
- SIRT2 (sirtuin 2)
- TWIST1 (twist family bHLH transcription factor 1)
- CPEB2 (cytoplasmic polyadenylation element binding protein 2)
- NOP53 (NOP53 ribosome biogenesis factor)
- ADO (2-aminoethanethiol dioxygenase)
- MDM2 (MDM2 proto-oncogene)
- TGFB1 (transforming growth factor beta 1)
- PGK1 (phosphoglycerate kinase 1)
- CITED2 (Cbp/p300 interacting transactivator with Glu/Asp rich carboxy-terminal domain 2)
- FABP1 (fatty acid binding protein 1)
- OPRD1 (opioid receptor delta 1)
- P4HB (prolyl 4-hydroxylase subunit beta)
- A0AAF6ZDH4
- UBQLN1 (ubiquilin 1)
- PMAIP1 (phorbol-12-myristate-13-acetate-induced protein 1)
- MYC (MYC proto-oncogene, bHLH transcription factor)

Genes annotated directly: involved in, ISS (5):
AQP1, MGARP, NGB, PTGIS, TIGAR

Further genes annotated to more specific terms (2):
ATF2, PDK1
